Organism: Mus musculus
Source: Gene Ontology annotations
Aspect: biological process
Evidence codes: IEA electronic annotation; IEP expression pattern; IGI genetic interaction; IMP mutant phenotype

Genes annotated directly (15):
- Ccbe1 (collagen and calcium binding EGF domains 1): acts upstream of or within, IMP PMID:24733830
- Efnb2 (ephrin B2): acts upstream of or within, IMP (results in development of lymphatic vessel) PMID:15687262
- Flt4 (FMS-like tyrosine kinase 4): acts upstream of or within, IGI with Tmem204 (results in development of lymphatic vessel) PMID:20439428 | involved in, IMP PMID:19903896; IEA
- Foxc1 (forkhead box C1): acts upstream of or within, IGI with Foxc2 (results in development of heart) PMID:16678147
- Foxc2 (forkhead box C2): acts upstream of or within, IGI with Foxc1 (results in development of heart) PMID:16678147
- Heg1 (heart development protein with EGF-like domains 1): acts upstream of or within, IMP (results in development of lymphatic vessel) PMID:19151727
- Kdr (kinase insert domain protein receptor): acts upstream of or within, IGI with Tmem204 (results in development of lymphatic vessel) PMID:20439428 | involved in, IEA
- Npr2 (natriuretic peptide receptor 2): involved in, IMP PMID:32901096
- Nr2f2 (nuclear receptor subfamily 2, group F, member 2): involved in, IEP PMID:19210544
- Prox1 (prospero homeobox 1): acts upstream of or within, IMP (results in development of lymphatic system) PMID:16170315
- Sox18 (SRY (sex determining region Y)-box 18): acts upstream of or within, IMP PMID:19515696; IMP PMID:291594
- Svep1 (sushi, von Willebrand factor type A, EGF and pentraxin domain containing 1): acts upstream of or within, IMP PMID:28179432
- Syk (spleen tyrosine kinase): involved in, IMP PMID:12522250
- Tbx1 (T-box 1): acts upstream of or within, IMP (results in development of lymphatic system) PMID:20439995
- Tmem204 (transmembrane protein 204): acts upstream of or within, IGI with Flt4 (results in development of lymphatic vessel) PMID:20439428; IGI with Kdr (results in development of lymphatic vessel) PMID:20439428; IMP (results in development of lymphatic system) PMID:20439428

Further genes annotated to more specific terms (13):
- Acvr2b (activin receptor IIB)
- Acvrl1 (activin A receptor, type II-like 1)
- Bmpr2 (bone morphogenetic protein receptor type 2)
- Clec14a (C-type lectin domain family 14, member a)
- Lgals8 (lectin, galactose binding, soluble 8)
- Nfatc1 (nuclear factor of activated T cells, cytoplasmic, calcineurin dependent 1)
- Pdpn (podoplanin)
- Pkd1 (polycystin 1, transient receptor potential channel interacting)
- Ppp3cb (protein phosphatase 3, catalytic subunit, beta isoform)
- Prox2 (prospero homeobox 2)
- Ptpn14 (protein tyrosine phosphatase, non-receptor type 14)
- Tie1 (tyrosine kinase with immunoglobulin-like and EGF-like domains 1)
- Vegfa (vascular endothelial growth factor A)

GO term: lymph vessel development
The process whose specific outcome is the progression of a lymph vessel over time, from its formation to the mature structure.
Identifier: GO:0001945
Parent terms: is a animal gross anatomical part developmental process; part of vasculature development
Child terms with annotated genes: lymph vessel morphogenesis (18); lymphatic endothelial cell differentiation (9)
